Interstitial Lung Disease
Homo sapiens, miEAA, HMDD precursor

microRNAs (12):
hsa-mir-128-1 hsa-mir-125b-1 hsa-mir-668 hsa-mir-125b-2 hsa-mir-200c hsa-mir-19a hsa-mir-20b hsa-mir-142 hsa-mir-30e hsa-let-7e hsa-mir-128-2 hsa-mir-92b
